Transcription factor: TIGD7 (tigger transposable element derived 7)
Species: Homo sapiens
Database: ChEA3 tissue library, ovary
Content: genes co-expressed with the factor in samples of this tissue

Co-expressed genes (300):
CCDC77, C18orf54, LLNLR-285B5.1, AC007238.1, ASCL4, RPL32P33, ATP5F1AP8, TXLNG, XPO7, CYP2A7P1, RNF2P1, RP11-459D20.1, RPL12P3, ACTR3BP3, RP11-505K9.3, VN1R38P, LIPT2, RP11-507K13.4, MTND5P13, OR56B3P, DEFA5, RBPJP6, OR2G2, TBC1D3P4, POLR3DP1,
MRPL50P1, RPA4, RP11-701I24.1, CCDC169-SOHLH2, HMGN2P17, PCDHGB7, MTND5P9, GAS2L2, TRBV7-6, RP11-228G3.1, RPL7P39, AHSP, MTCO3P43, RP11-313H3.1, HNRNPA1P45, CENPU, RNF113A, HMGB1P37, LOC102723475, FAM231C, NAT16, LMO7DN, RP11-274B18.3, AC074367.1, FAM231A,
RP11-344E13.1, RP11-25H11.1, ATE1, RP11-126O22.3, ZIK1, PDCD5P1, MAP3K2, OR6U2P, JADE3, MAGEA7P, NDUFA5P12, SLC25A18P1, ERHP1, AC073869.2, RP11-289A15.1, EXD2, RPSAP41, FOXE3, RP11-180P8.4, RP11-497J7.4, ZNF137P, CTD-2649C14.1, RP11-438E8.2, P2RY4, API5P1,
RP11-126O22.10, ST6GALNAC3, PLA2G1B, LAIR2, CTSLP2, PLAC8L1, LINC02210, MAPDA, OPRPN, CCDC110, RP11-81A1.8, AC005307.3, ASF1A, STRIP1, LRIF1, FBXO39, ERI1, MDGA2, EZH2, IQUB, SEC63, CENPL, SMIM2, RP11-123C21.2, MAGEE2,
DYNC1I2, NIPSNAP3B, ZNF300, MSH2, RP11-420O16.2, CTC-490E21.13, ZNF93, RP11-355K23B.1, TCEAL5, TRAPPC2P2, TMEM126B, PIGX, ORC3, SIGLECL1, GEN1, TTK, CHRNA2, ASS1P5, RP11-216N21.1, HDAC2, INTS12, OR7E26P, CCKAR, HNRNPKP1, GALP,
DHRS7C, FNBP1P1, EI24P3, H3P38, CNPY1, THAP12P4, NECAP1P2, SAP18P3, MTHFD2P7, AC013429.4, RP11-487I5.4, OR7E35P, TENT4B, RPSAP68, RP11-391J13.1, MLECP1, OR4A43P, HMGB1P17, RP11-400G3.3, RP11-485B17.10, RP11-758H6.1, MAPRE1P1, RP11-560B16.5, ARHGAP11A, IGHV3-75,
ACTG1P23, RP6-127F18.2, RP11-323K10.1, CTD-2593A12.3, PABPC4L, ADAM20P3, SSR1P2, MELK, SFMBT1, MBL3P, RP11-504E21.1, AL590763.5, OR4D5, RP3-486D24.1, DTHD1, RP11-210K20.6, ZNF879, OR4A7P, LL22NC03-80A10.6, AP001425.14, CFAP65, HMGB3P11, RP11-608O8.2, DPH5, NAE1,
LYRM2, RMI1, HNRNPLP1, ZNF699, SRP72, DDX11L8, MTATP6P4, RP11-629F19.1, MAGEB10, SPACA5, PEBP4, RP11-25J3.2, MISFA, RP11-368N21.1, RP11-777B9.1, SLFN12, DDIAS, RP11-420K14.3, ZNF354C, OR56A7P, KIF23, KTN1, RP11-383G6.4, BRD9P1, CTD-2299E8.1,
PKD1L3, RP11-187E13.3, PTH, ROPN1B, NUP37, CTD-2315A10.2, RP11-546B8.3, RP11-794C22.2, TAF9B, CSE1L, SNX18P10, ZUP1, RP11-1167A19.6, PLEKHH2, SMPD4, RP11-430G17.1, OR9G1, CHRM1, RP11-440D17.2, KRT18P55, ST13P11, MIPEPP1, CCDC138, MTATP6P26, ZNF92,
HTR5BP, RPL12P6, TEX26, AC005040.3, RAP1GAP, ZW10, PHF6, RAD51AP1, HNRNPA1P28, RP11-533K11.1, LIN9, NKRF, MSANTD4, HYLS1, RPS4XP14, UBTD2, ZFPM2, RGSL1, ZNF182, NBPF22P, ZNF729, CDH9, SLITRK3, RP11-144L1.8, ZNF229,
AC090954.5, FBXO5, AC241377.1, LYPD4, OR3A3, POLD3, RP11-193I22.2, ZC3H7A, PRIM2, NEDD1, PGBD1, XRCC6P2, SASS6, IGKV1D-42, CUL3, KRTAP13-2, E2F6, ZNF578, CEP20, MTCYBP29, AF238378.7, SLC35F5, NRN1L, TMEM39A, ZFP69,
SNX18P7, DDX20, IGHV1OR16-2, KIF2A, PARPBP, LRRC14B, FAAP24, DCLRE1A, RP11-465I4.3, HMGB3P22, PRAMEF1, OR7A3P, ARHGAP23P1, RP1-13D10.2, EPB41L5, DHX40, RP11-306I1.1, KRT16P1, SPDL1, RP11-737O24.3, TSTD3P, BNIP3P10, UPF3AP1, HPF1, MANEA
